Organism: Gallus gallus
Source: miEAA, GO Annotations indirect mature

microRNAs (2):
- gga-miR-199-5p
- gga-miR-23b-5p

microRNA set: anatomical structure development (GO:0048856)
